GO term: negative regulation of keratinocyte proliferation
Species: Gallus gallus
Database: Gene Ontology annotations
Description: Any process that decreases the rate, frequency or extent of keratinocyte proliferation. Keratinocyte proliferation is the multiplication or reproduction of keratinocytes, resulting in the expansion of a cell population.
Identifier: GO:0010839
Parent terms: is a regulation of keratinocyte proliferation; is a negative regulation of epithelial cell proliferation
Regulates: negatively regulates keratinocyte proliferation
Aspect: biological process
Evidence codes: IEA electronic annotation; ISS sequence or structural similarity

Genes annotated directly (1):
- MED1 (mediator complex subunit 1): involved in, ISS; IEA

Genes annotated directly: involved in, IEA (5):
CASK, FGFR2, KLF9, PTPRK, VDR
